GO term: type B pancreatic cell apoptotic process
Species: Sus scrofa
Database: Gene Ontology annotations
Description: Any apoptotic process in a type B pancreatic cell, a cell located towards center of the islets of Langerhans that secretes insulin.
Identifier: GO:0097050
Synonyms: pancreatic B cell apoptosis; pancreatic beta cell apoptosis
Parent terms: is a epithelial cell apoptotic process
Aspect: biological process
Evidence codes: IEA electronic annotation

Genes annotated directly (2):
- RYR2 (ryanodine receptor 2): involved in, IEA
- CAPN10 (calpain 10): involved in, IEA
